Nuchal Rigidity
Homo sapiens, DisGeNET, all sources

UMLS: C1320474
Class: Finding

Score 0.3 or more (5):
CYP2D6, GCH1, NPY, NTS, PDE8B

Score 0.1 to 0.3 (1):
IRF3
